Organism: Rattus norvegicus
Source: Gene Ontology annotations
Aspect: molecular function
Evidence codes: IEA electronic annotation; ISO sequence orthology

Genes annotated directly (1):
- Trpt1: enables, IEA; ISO

GO term: tRNA 2'-phosphotransferase activity
Catalysis of the reaction: 2'-phospho-[ligated tRNA] + NAD+ = mature tRNA + ADP ribose 1'',2''-phosphate + nicotinamide + H2O. This reaction is the transfer of the splice junction 2-phosphate from ligated tRNA to NAD+ to produce ADP-ribose 1'-2' cyclic phosphate.
Identifier: GO:0000215
Parent terms: is a phosphotransferase activity, alcohol group as acceptor; is a catalytic activity, acting on a tRNA
